Organism: Sus scrofa
Source: TISSUES (Jensen lab), experiments channel; confidence from 1 to 5 (part 2 of 3)
Aspect: BrendaTissueOBO

Genes annotated directly: confidence 1, Aarhus, continued:
PINX1, PIP4K2C, PIP4P1, PIP4P2, PIP5K1A, PIP5K1B, PIP5K1C, PIPOX, PIR, PISD, PITPNM2, PITPNM3, PITRM1, PKD1, PKD2, PKDCC, PKMYT1, PKN1, PKN2, PKNOX2, PKP2, PKP3, PLA2G6, PLA2G7, PLA2R1,
PLAA, PLAT, PLCB1, PLCB3, PLCB4, PLCD3, PLCD4, PLCG1, PLCH1, PLCH2, PLCL1, PLCL2, PLCXD3, PLD4, PLEK, PLEKHA1, PLEKHA5, PLEKHA6, PLEKHA7, PLEKHA8, PLEKHD1, PLEKHF1, PLEKHJ1, PLEKHM1, PLEKHO1,
PLEKHO2, PLGRKT, PLIN2, PLK2, PLK3, PLK4, PLOD1, PLOD2, PLP2, PLPBP, PLPP2, PLPP4, PLPP6, PLPP7, PLPPR1, PLPPR2, PLPPR3, PLPPR4, PLPPR5, PLSCR3, PLSCR4, PLXNA1, PLXNA2, PLXNA3, PLXNB1,
PLXNB3, PLXNC1, PLXND1, PM20D1, PMM2, PMP2, PMS1, PMS2, PMVK, PNKD, PNKP, PNMA8A, PNO1, PNOC, PNP, PNPLA4, PNPLA8, PNPT1, PODN, PODXL, POFUT1, POFUT2, POFUT4, POGK, POGLUT1,
POGZ, POLA1, POLB, POLD2, POLD4, POLDIP3, POLG, POLR1A, POLR1B, POLR1C, POLR1E, POLR2A, POLR2B, POLR2C, POLR2H, POLR2I, POLR2M, POLR3B, POLR3C, POLR3D, POLR3E, POLR3F, POLR3GL, POLR3H, POLR3K,
POM121C, POMC, POMT1, POP4, POP5, PORCN, PPAN, PPARD, PPCS, PPFIA1, PPFIA2, PPFIA3, PPFIA4, PPFIBP1, PPFIBP2, PPHLN1, PPIE, PPIF, PPIG, PPIH, PPIL1, PPIL2, PPIL3, PPIL4, PPIP5K1,
PPIP5K2, PPM1D, PPM1E, PPM1F, PPM1G, PPM1J, PPM1L, PPM1M, PPOX, PPP1CA, PPP1R10, PPP1R12A, PPP1R12B, PPP1R12C, PPP1R13B, PPP1R14C, PPP1R15A, PPP1R15B, PPP1R1B, PPP1R21, PPP1R26, PPP1R36, PPP1R3C, PPP1R3D, PPP1R3F,
PPP1R7, PPP1R8, PPP1R9A, PPP2R1B, PPP2R5A, PPP2R5E, PPP3CA, PPP4R3A, PPP4R3B, PPP4R4, PPP6C, PPP6R1, PPP6R2, PPP6R3, PPRC1, PPT1, PPT2, PPTC7, PRADC1, PRCC, PRCP, PRDM2, PRDM4, PRDX4, PRDX6,
PREB, PREP, PREX1, PREX2, PRICKLE2, PRIMPOL, PRKAA1, PRKAA2, PRKAB1, PRKAG1, PRKAR2A, PRKAR2B, PRKCA, PRKCD, PRKCH, PRKCI, PRKCQ, PRKD1, PRKD2, PRKD3, PRKRA, PRKRIP1, PRMT3, PROSER1, PROX1,
PRP4K, PRPF18, PRPF3, PRPF39, PRPF4, PRPF40A, PRPF40B, PRPS1, PRPSAP1, PRPSAP2, PRR14, PRR14L, PRR36, PRR5, PRR5L, PRRC2C, PRRG1, PRRG3, PRRT2, PRRT3, PRSS12, PRTFDC1, PRUNE1, PRUNE2, PSD,
PSD2, PSD3, PSEN1, PSEN2, PSMA3, PSMA4, PSMD10, PSMD11, PSMD14, PSMD5, PSMD9, PSME1, PSME2, PSME4, PSMG2, PSPC1, PTBP1, PTCD2, PTCD3, PTCH1, PTEN, PTGES2, PTGFRN, PTGR1, PTGR2,
PTGS1, PTH1R, PTK7, PTPMT1, PTPN1, PTPN12, PTPN13, PTPN18, PTPN3, PTPN4, PTPN5, PTPN6, PTPN9, PTPRB, PTPRC, PTPRCAP, PTPRD, PTPRG, PTPRJ, PTPRK, PTPRO, PTPRT, PTRH1, PTRH2, PUM1,
PUM2, PUM3, PUS1, PUS3, PUS7, PWP1, PWP2, PWWP3A, PWWP3B, PXDC1, PXK, PXYLP1, PYCARD, PYCR2, PYGO1, PYM1, PYROXD1, QPCT, QRICH1, QSER1, QSOX1, QTGAL, QTMAN, R3HDM1, R3HDM4,
RAB11FIP2, RAB13, RAB15, RAB18, RAB22A, RAB23, RAB29, RAB33A, RAB33B, RAB35, RAB36, RAB39B, RAB3B, RAB3C, RAB3GAP2, RAB3IL1, RAB3IP, RAB40B, RAB4A, RAB7B, RAB8A, RAB8B, RAB9B, RABEP2, RABEPK,
RABGAP1, RABGAP1L, RABGEF1, RABGGTA, RABIF, RAD17, RAD50, RAD51B, RADIL, RAE1, RAF1, RAI2, RALA, RALBP1, RALGAPB, RALGPS1, RALYL, RAMAC, RANBP10, RANBP6, RANBP9, RANGRF, RAP1B, RAP1GAP2, RAP2C,
RAPGEF1, RAPGEF2, RAPGEF6, RAPGEFL1, RAPH1, RARA, RARS2, RASA1, RASA3, RASAL1, RASAL2, RASAL3, RASD1, RASGEF1A, RASGRF1, RASGRP1, RASGRP2, RASIP1, RASL11A, RASL11B, RASSF1, RASSF10, RASSF2, RASSF5, RASSF8,
RAVER2, RB1, RBBP5, RBBP6, RBBP8, RBBP9, RBCK1, RBFOX1, RBFOX2, RBIS, RBM11, RBM12B, RBM15B, RBM18, RBM25, RBM26, RBM27, RBM3, RBM6, RBM8A, RBP1, RBP4, RBPJ, RBSN, RC3H2,
RCAN1, RCAN3, RCBTB1, RCBTB2, RCC1L, RCHY1, RCL1, RCN1, RCN3, RCOR2, RCOR3, RDH14, RDH5, RECQL, RELCH, RELL1, RELN, RELT, RENBP, REPS1, REPS2, RER1, RERE, RERG, RETREG1,
RETREG3, RETSAT, REXO4, RFC1, RFC3, RFESD, RFFL, RFK, RFLNA, RFLNB, RFTN2, RFX1, RFX5, RFX7, RGL1, RGL2, RGMB, RGP1, RGPD4, RGR, RGS10, RGS12, RGS14, RGS17, RGS2,
RGS3, RGS7, RGS8, RHBDD1, RHBDD3, RHBDF1, RHBDL1, RHBDL2, RHNO1, RHOBTB1, RHOBTB3, RHOF, RHOQ, RHOT1, RHOU, RHPN2, RIC3, RIC8A, RIC8B, RICTOR, RIDA, RIF1, RIGI, RILP, RILPL2,
RIMKLA, RIMKLB, RIMS1, RIMS2, RIMS4, RIN2, RINT1, RIOK1, RIOK3, RIPK1, RIPK2, RIPOR2, RIT1, RITA1, RMDN1, RMDN3, RMND1, RMND5A, RMND5B, RMP64, RNASEH1, RNASEH2A, RNASET2, RND1, RND3,
RNF103, RNF111, RNF113A, RNF121, RNF123, RNF125, RNF13, RNF145, RNF149, RNF152, RNF167, RNF181, RNF182, RNF19A, RNF19B, RNF2, RNF20, RNF214, RNF216, RNF220, RNF224, RNF25, RNF26, RNF38, RNF40,
RNF44, RNF6, RNFT1, RNFT2, RNMT, RNPEPL1, ROBO1, ROBO2, ROCK1, ROCK2, ROM1, RORA, RPA2, RPAP2, RPF2, RPGR, RPIA, RPL15, RPL27A, RPL7L1, RPP25, RPP25L, RPP30, RPP38, RPP40,
RPRD1A, RPRD1B, RPRD2, RPRML, RPS6KA1, RPS6KA2, RPS6KA3, RPS6KA4, RPS6KA5, RPS6KB1, RPS6KB2, RPS6KC1, RPS6KL1, RPTOR, RPUSD1, RPUSD3, RRAGC, RRAGD, RRAS, RRBP1, RRM1, RRM2B, RRP12, RRP15, RRP36,
RRP9, RRS1, RSBN1, RSF1, RSL24D1, RSPRY1, RSU1, RTCA, RTCB, RTF1, RTL6, RTN4IP1, RTN4R, RTN4RL1, RUBCN, RUBCNL, RUFY1, RUFY2, RUNDC1, RUVBL2, RWDD2A, RWDD3, RWDD4, RXRB, RXRG,
RXYLT1, RYBP, RYK, S100A4, S100A8, S100PBP, S1PR5, SAFB2, SALL1, SAMD4A, SAMD4B, SAMD8, SAMHD1, SAMSN1, SANBR, SAP130, SAP30BP, SAP30L, SART3, SAT2, SATB1, SAV1, SBF2, SBK1, SBNO1,
SCAF11, SCAF4, SCAF8, SCAMP2, SCAMP4, SCAP, SCAPER, SCARA3, SCARB1, SCFD1, SCFD2, SCIN, SCLY, SCMH1, SCML1, SCN1A, SCN2A, SCN3B, SCN4B, SCN8A, SCNM1, SCO1, SCO2, SCRN2, SCRN3,
SCYL1, SCYL2, SDAD1, SDC2, SDC4, SDCBP2, SDE2, SDR39U1, SDSL, SEC13, SEC14L1, SEC14L2, SEC14L5, SEC16B, SEC22A, SEC22B, SEC22C, SEC23A, SEC23B, SEC23IP, SEC24A, SEC24B, SEC24C, SEC31A, SEC61A1,
SEC63, SECISBP2, SEL1L, SEL1L3, SELENOI, SELENOM, SELENON, SELENOO, SELENOS, SEMA3G, SEMA4A, SEMA4G, SEMA5A, SEMA6A, SEMA6D, SENP2, SENP5, SENP6, SEPTIN10, SEPTIN3, SERGEF, SERINC4, SERINC5, SERPINB1, SERPINB6,
SERPINI1, SERTAD1, SERTAD4, SERTM1, SESN1, SESN3, SETD1A, SETD2, SETD5, SETD7, SETX, SF3A3, SF3B4, SFRP1, SFRP2, SFSWAP, SFT2D1, SFT2D3, SFXN3, SFXN4, SFXN5, SGCD, SGCE, SGK2, SGK3,
SGMS1, SGPL1, SGPP2, SGSM1, SGSM3, SGTA, SGTB, SH2B1, SH2B3, SH2D3C, SH2D5, SH3BP2, SH3BP5L, SH3D19, SH3GL1, SH3PXD2A, SH3RF1, SH3TC2, SHARPIN, SHB, SHD, SHF, SHFL, SHH, SHISA9,
SHISAL1, SHISAL2B, SHOC2, SHOX2, SHROOM2, SIAE, SIDT2, SIGMAR1, SIK1, SIK2, SIKE1, SIL1, SIN3A, SIN3B, SIPA1, SIPA1L1, SIPA1L2, SIRAL2, SIRPB2, SIRT1, SIRT3, SIRT5, SIRT6, SKA2, SKAP1,
SKAP2, SKIC3, SKIL, SLA-6, SLA-DMA, SLA-DMB, SLA-DQA, SLA-DQB1, SLA-DRB1, SLAIN2, SLC10A3, SLC10A4, SLC12A6, SLC12A9, SLC15A2, SLC15A3, SLC15A4, SLC16A1, SLC16A3, SLC16A4, SLC17A5, SLC1A1, SLC1A4, SLC1A5, SLC1A6,
SLC20A2, SLC22A15, SLC22A23, SLC23A2, SLC24A2, SLC24A5, SLC25A13, SLC25A17, SLC25A20, SLC25A23, SLC25A24, SLC25A25, SLC25A27, SLC25A28, SLC25A29, SLC25A36, SLC25A37, SLC25A38, SLC25A40, SLC25A43, SLC25A44, SLC25A46, SLC25A48, SLC29A1, SLC29A3,
SLC29A4, SLC2A11, SLC2A3, SLC2A8, SLC30A1, SLC30A5, SLC30A6, SLC30A9, SLC33A1, SLC35A1, SLC35A2, SLC35A3, SLC35A4, SLC35A5, SLC35B3, SLC35B4, SLC35E1, SLC35E2, SLC35E3, SLC35E4, SLC35F1, SLC35F5, SLC35F6, SLC35H1, SLC36A1,
SLC37A1, SLC37A2, SLC37A4, SLC38A10, SLC38A3, SLC38A5, SLC39A1, SLC39A11, SLC39A12, SLC39A13, SLC39A14, SLC39A4, SLC39A6, SLC39A9, SLC41A1, SLC41A2, SLC41A3, SLC43A2, SLC46A3, SLC49A3, SLC49A4, SLC4A10, SLC4A1AP, SLC4A2, SLC4A7,
SLC4A8, SLC50A1, SLC52A2, SLC52A3, SLC5A4, SLC5A6, SLC60A1, SLC61A1, SLC66A1, SLC66A3, SLC67A2, SLC6A15, SLC6A7, SLC71A1, SLC75A1, SLC7A1, SLC7A10, SLC7A14, SLC7A7, SLC7A8, SLC8A1, SLC8A2, SLC8A3, SLC9A1, SLC9A7,
SLC9A8, SLC9A9, SLC9D1, SLCO1A2, SLCO3A1, SLF1, SLIT1, SLIT2, SLIT3, SLITRK1, SLITRK2, SLITRK4, SLITRK5, SLITRK6, SLK, SLMAP, SLTM, SLU7, SMAD4, SMAD5, SMAD7, SMAD9, SMARCAD1, SMARCAL1, SMARCC1,
SMARCD1, SMARCE1, SMC1A, SMC3, SMC5, SMC6, SMG5, SMG6, SMG7, SMG8, SMG9, SMIM11, SMIM14, SMIM19, SMIM8, SMN1, SMNDC1, SMOX, SMPD3, SMPD4, SMPDL3A, SMTN, SMU1, SMUG1, SMURF1,
SMYD3, SMYD5, SNAP23, SNAP29, SNAP47, SNAPC1, SNAPC2, SNAPC3, SNCG, SND1, SNPH, SNRK, SNRNP200, SNRNP27, SNRNP35, SNRNP40, SNRNP48, SNRPA, SNRPA1, SNRPC, SNRPD1, SNRPF, SNRPG, SNTA1, SNTB1,
SNUPN, SNX11, SNX13, SNX15, SNX16, SNX19, SNX21, SNX24, SNX25, SNX27, SNX29, SNX30, SNX32, SNX33, SNX9, SOBP, SOCS4, SOCS5, SOCS6, SORBS1, SORBS2, SORBS3, SORCS1, SORCS2, SORCS3,
SORD, SORL1, SOS1, SOS2, SOWAHA, SOX17, SOX21, SOX9, SP1, SP2, SP3, SPA17, SPAG9, SPART, SPAST, SPATA13, SPATA24, SPATA7, SPATS2L, SPECC1L, SPHKAP, SPI1, SPINDOC, SPINK2, SPINT2,
SPIRE1, SPIRE2, SPNS1, SPNS2, SPOPL, SPOUT1, SPPL2A, SPPL2B, SPPL3, SPRED1, SPRED2, SPRY2, SPRY4, SPSB3, SPTB, SPTLC1, SPTLC2, SRBD1, SRC, SRCAP, SREK1IP1, SRF, SRGAP1, SRGAP2, SRGN,
SRM, SRP54, SRPRB, SRSF12, SRSF7, SS18, SS18L2, SSBP1, SSBP2, SSH3, SSPN, SSX2IP, ST18, ST3GAL4, ST3GAL5, ST6GAL2, ST6GALNAC2, ST6GALNAC3, ST6GALNAC4, ST6GALNAC6, ST7L, STAG1, STAG2, STAM, STAM2,
STAMBP, STARD10, STARD13, STARD3, STARD4, STARD6, STAT2, STAT3, STAT5B, STC1, STIM1, STIM2, STK11, STK16, STK26, STK32C, STK35, STK38L, STK39, STMN4, STN1, STOML1, STOML2, STOX2, STRADA,
STRBP, STRIP1, STRIP2, STRN, STRN4, STS-2, STT3A, STUM, STX10, STX17, STX1A, STX2, STX3, STX4, STX5, STXBP3, STXBP5, STXBP6, STYX, SUCO, SUDS3, SUFU, SUGP2, SULF2, SULT2B1,
SUMF1, SUN2, SUOX, SUPT16H, SUPT20H, SUPT3H, SUPT6H, SUPT7L, SUPV3L1, SUSD6, SUZ12, SV2B, SV2C, SWAP70, SWSAP1, SYCP3, SYMPK, SYNC, SYNCRIP, SYNDIG1, SYNDIG1L, SYNE3, SYNGAP1, SYNJ2BP, SYNM,
SYNPO2, SYNPO2L, SYNPR, SYNRG, SYPL1, SYS1, SYT17, SYT2, SYT3, SYT9, SYTL2, SYTL5, SYVN1, SZRD1, SZT2, TAB2, TAB3, TAC1, TAC3, TACC1, TACO1, TADA1, TADA2A, TADA2B, TADA3,
TAF10, TAF11, TAF12, TAF13, TAF1B, TAF1D, TAF2, TAF3, TAF4, TAF5L, TAF8, TAF9B, TAFA4, TAGAP, TAGLN, TAGLN2, TAL1, TAMALIN, TAMM41, TANC1, TANC2, TANGO2, TAOK1, TAOK3, TAPT1,
TARBP2, TARS1, TARS2, TARS3, TASOR, TATDN1, TATDN2, TBC1D1, TBC1D12, TBC1D13, TBC1D14, TBC1D15, TBC1D17, TBC1D19, TBC1D20, TBC1D22A, TBC1D23, TBC1D24, TBC1D25, TBC1D2B, TBC1D30, TBC1D31, TBC1D5, TBC1D7, TBC1D8B,
TBC1D9B, TBCCD1, TBCD, TBCE, TBCK, TBKBP1, TBL1XR1, TBL2, TCAIM, TCAP, TCEAL3, TCEANC, TCERG1, TCF4, TCHP, TCN2, TCOF1, TCP11L1, TCP11L2, TCTN1, TDP2, TDRD3, TECPR1, TECPR2, TEDC2,
TEFM, TELO2, TEN1, TENM1, TENM2, TENM3, TENT2, TENT4A, TEPSIN, TERF1, TERF2, TESC, TESK1, TESK2, TET2, TEX261, TEX264, TEX30, TF, TFDP1, TFE3, TFIP11, TFRC, TGFB1, TGFBI,
TGFBR1, TGFBR2, TGFBR3, TGFBRAP1, TGIF1, THAP1, THAP11, THAP12, THAP3, THAP4, THAP5, THAP7, THBD, THNSL1, THNSL2, THOC3, THOC6, THOP1, THRB, THSD7A, THTPA, THUMPD1, THUMPD2, THUMPD3, THYN1,
TIA1, TIAL1, TIAM1, TIE1, TIGD7, TIMCC, TIMM17B, TIMM21, TIMM22, TIMM29, TIMM44, TIMM50, TIMM8A, TIMP4, TIPARP, TIPE3, TIPRL, TJAP1, TJP1, TJP2, TKFC, TLE1, TLE4, TLK1, TLK2,
TLNRD1, TLR9, TM2D3, TM4SF1, TM6SF1, TM7SF3, TM9SF4, TMA16, TMBIM4, TMC7, TMCC1, TMED1, TMED3, TMED4, TMED5, TMED8, TMEM101, TMEM106A, TMEM106C, TMEM107, TMEM108, TMEM109, TMEM115, TMEM126A, TMEM126B,
TMEM128, TMEM129, TMEM131, TMEM132B, TMEM134, TMEM138, TMEM14A, TMEM150C, TMEM161B, TMEM165, TMEM167B, TMEM170A, TMEM170B, TMEM178A, TMEM178B, TMEM183A, TMEM184B, TMEM185A, TMEM186, TMEM192, TMEM196, TMEM198, TMEM204, TMEM214, TMEM220,
TMEM222, TMEM223, TMEM229A, TMEM242, TMEM245, TMEM25, TMEM255A, TMEM26, TMEM260, TMEM263, TMEM268, TMEM33, TMEM38A, TMEM41A, TMEM41B, TMEM42, TMEM43, TMEM54, TMEM63A, TMEM63B, TMEM65, TMEM70, TMEM86A, TMEM87A, TMEM8B,
TMEM9, TMEM98, TMF1, TMLHE, TMPRSS5, TMSB15C, TMTC2, TMTC4, TMUB1, TMUB2, TMX1, TMX3, TNC, TNFAIP1, TNFRSF19, TNFRSF1A, TNIP1, TNIP2, TNKS, TNKS2, TNNI1, TNNI3, TNPO1, TNPO3, TNR,
TNRC18, TNS1, TNS2, TNS3, TOE1, TOGARAM1, TOMM34, TOMM40L, TOMM6, TOMM70, TOPBP1, TOPORS, TOR1A, TOR3A, TOR4A, TOX, TOX2, TOX3, TOX4, TP53I11, TP53INP1, TP53RK, TPBG, TPCN1, TPD52L1,
TPGS2, TPK1, TPM2, TPMT, TPP2, TPR, TPRA1, TPRKB, TPST1, TPST2, TRA2A, TRABD, TRAF2, TRAF3, TRAF4, TRAFD1, TRAK1, TRAM1, TRANK1, TRAPPC11, TRAPPC12, TRAPPC13, TRAPPC14, TRAPPC8, TREX1,
TREX2, TRH, TRHDE, TRIM22, TRIM24, TRIM26, TRIM27, TRIM3, TRIM32, TRIM33, TRIM36, TRIM39, TRIM45, TRIM46, TRIM47, TRIM59, TRIM66, TRIM68, TRIM9, TRIO, TRIP11, TRIP6, TRIT1, TRMT1, TRMT10A,
TRMT10C, TRMT1L, TRMT2A, TRMT6, TRMT61B, TRNAU1AP, TRNT1, TRPC1, TRPM2, TRPM3, TRPM7, TRPM8, TRPV2, TRRAP, TRUB2, TSC1, TSC2, TSC22D1, TSC22D2, TSC22D4, TSEN15, TSEN34, TSG101, TSHZ1, TSLIG1,
TSLIG3A, TSLIG3B, TSLIG3C, TSN, TSNAX, TSPAN14, TSPAN17, TSPAN18, TSPAN2, TSPAN4, TSPAN5, TSPAN6, TSPAN9, TSPOAP1, TSTD1, TSTD3, TTBK1, TTBK2, TTC13, TTC14, TTC17, TTC19, TTC28, TTC29, TTC38,
TTC8, TTC9, TTC9C, TTF1, TTI2, TTL, TTLL12, TTLL3, TTLL5, TTLL7, TTPAL, TUB, TUBA8, TUBG2, TUBGCP3, TUBGCP6, TULP4, TUSC1, TUT1, TUT4, TUT7, TVP23A, TVP23C, TWF1, TWF2,
TWSG1, TXLNG, TXNDC11, TXNDC12, TXNDC9, TXNIP, TXNRD1, TXNRD2, TXNRD3, TYK2, TYRO3, TYW3, U2AF1L4, U2SURP, UACA, UAP1, UBA3, UBA5, UBA7, UBAC2, UBALD2, UBAP2, UBE2D4, UBE2F, UBE2G2,
UBE2J1, UBE2J2, UBE2K, UBE2L6, UBE2O, UBE2T, UBE2W, UBE2Z, UBE3B, UBE3C, UBE4A, UBE4B, UBFD1, UBL7, UBLCP1, UBN1, UBOX5, UBP1, UBQLN4, UBR1, UBR3, UBR4, UBR5, UBR7, UBTD1,
UBTD2, UBTF, UBXN2A, UBXN8, UCP2, UFD1, UFL1, UGCG, UGDH, UGP2, UHMK1, UIMC1, ULK1, ULK3, UMPS, UNC13A, UNC13C, UNC45A, UNC50, UNC5B, UNC80, UNC93B1, UNG, UNK, UPF3B,
UPRT, UQCC2, UQCRC2, URGCP, URI1, URM1, UROD, UROS, USB1, USE1, USO1, USP10, USP12, USP15, USP16, USP19, USP2, USP20, USP21, USP22, USP24, USP25, USP30, USP31, USP32,
USP33, USP34, USP35, USP36, USP38, USP4, USP47, USP53, USP54, USP6NL, USP8, UST, UTP14A, UTP18, UTP25, UTP3, UTP4, UTP6, UTRN, UVRAG, UXS1, UXT, VAMP4, VAMP8, VARS2,
VASH1, VAV2, VAV3, VCAN, VCF1, VCL, VCPIP1, VDAC3, VEGFA, VEZT, VGLL4, VHL, VIPAS39, VIPR2, VIRMA, VIT, VKORC1, VKORC1L1, VLDLR, VMA12, VMA22, VMP1, VPS11, VPS13B, VPS13C,
VPS13D, VPS16, VPS18, VPS26A, VPS26B, VPS26C, VPS33A, VPS36, VPS37A, VPS37B, VPS37C, VPS37D, VPS39, VPS41, VPS45, VPS4B, VPS53, VPS8, VPS9D1, VRK2, VSTM2A, VSTM2B, VSTM2L, VSTM4, VSTM5,
VTA1, VWA5A, VWA8, VWC2L, VWF, WAPL, WARS2, WASHC1, WASHC4, WASL, WBP1, WBP1L, WDFY1, WDFY3, WDR11, WDR12, WDR17, WDR18, WDR19, WDR20, WDR24, WDR25, WDR26, WDR3, WDR33,
WDR4, WDR41, WDR43, WDR46, WDR48, WDR5, WDR54, WDR59, WDR6, WDR7, WDR70, WDR74, WDR77, WDR89, WDR91, WDTC1, WFDC1, WFDC3, WHAMM, WHR1, WHRN, WIPF1, WIPF2, WIPF3, WIPI1,
WIPI2, WIZ, WNK2, WNT3, WNT4, WNT5A, WNT5B, WNT7A, WNT7B, WRAP53, WRAP73, WSCD1, WTAP, WWP1, XAB2, XIAP, XK, XPA, XPC, XPNPEP1, XPNPEP3, XPO1, XPO4, XPO6, XPO7,
XPOT, XPR1, XRCC1, XRCC5, XRCC6, XRN2, XTBD1, XYLT2, YAE1, YAP1, YBX3, YEATS2, YEATS4, YIF1A, YIF1B, YIPF1, YIPF2, YJEFN3, YJU2, YLPM1, YPEL4, YTHDC2, YTHDF2, ZACN, ZBED3,
ZBED5, ZBTB1, ZBTB11, ZBTB12, ZBTB18, ZBTB22, ZBTB33, ZBTB35, ZBTB38, ZBTB41, ZBTB48, ZBTB6, ZBTB7A, ZBTB7C, ZC2HC1A, ZC3H11A, ZC3H13, ZC3H14, ZC3H3, ZC3H4, ZC3H6, ZC3H8, ZC3HAV1, ZC3HC1, ZC4H2,
ZCCHC14, ZCCHC18, ZCCHC2, ZCCHC8, ZCCHC9, ZCRB1, ZDHHC1, ZDHHC14, ZDHHC16, ZDHHC18, ZDHHC2, ZDHHC3, ZDHHC5, ZDHHC7, ZDHHC8, ZEB1, ZEB2, ZFAND2A, ZFAND2B, ZFC3H1, ZFHX3, ZFP28, ZFP30, ZFP36L2, ZFP62,
ZFP64, ZFP69B, ZFP92, ZFPL1, ZFR2, ZFTRAF1, ZFX, ZFYVE1, ZFYVE16, ZFYVE19, ZFYVE21, ZFYVE27, ZFYVE9, ZHX1, ZHX2, ZIC1, ZIC2, ZKSCAN1, ZKSCAN5, ZKSCAN8, ZMAT3, ZMAT4, ZMAT5, ZMIZ1, ZMIZ2,
ZMPSTE24, ZMYM3, ZMYM5, ZMYND10, ZMYND8, ZNF106, ZNF12, ZNF134, ZNF142, ZNF143, ZNF146, ZNF148, ZNF174, ZNF18, ZNF181, ZNF189, ZNF205, ZNF213, ZNF22, ZNF23, ZNF239, ZNF24, ZNF25, ZNF250, ZNF260,
ZNF263, ZNF276, ZNF277, ZNF280C, ZNF280D, ZNF281, ZNF283, ZNF316, ZNF317, ZNF32, ZNF322, ZNF341, ZNF346, ZNF354B, ZNF365, ZNF384, ZNF385D, ZNF395, ZNF398, ZNF423, ZNF445, ZNF449, ZNF45, ZNF451, ZNF454,
ZNF461, ZNF48, ZNF484, ZNF496, ZNF503, ZNF507, ZNF511, ZNF512, ZNF518B, ZNF521, ZNF536, ZNF567, ZNF568, ZNF575, ZNF576, ZNF598, ZNF606, ZNF608, ZNF609, ZNF622, ZNF629, ZNF652, ZNF653, ZNF655, ZNF667,
ZNF668, ZNF672, ZNF674, ZNF692, ZNF7, ZNF703, ZNF710, ZNF740, ZNF75D, ZNF76, ZNF768, ZNF770, ZNF777, ZNF783, ZNF787, ZNF789, ZNF79, ZNF804A, ZNF830, ZNF839, ZNF84, ZNFX1, ZNG1, ZNHIT2, ZNHIT3,
ZNHIT6, ZNRD2, ZNRF2, ZNRF3, ZPR1, ZRANB1, ZRSR2, ZSCAN26, ZSWIM5, ZSWIM6, ZSWIM8, ZW10, ZXDC, ZYG11B, ZZZ3

Genes annotated directly: confidence 0, Aarhus (1985):
FRMD3, POLA2, MSRB3, BFSP2, IRS1, PTBP2, TNXB, CABYR, CIDEA, AP1G2, METTL25, NETO1, DRP2, GNAL, SLC9A5, LAMC3, WWOX, CPAP, ILKAP, CRB1, SNX7, CDH12, KIAA1614, ERAP1, F2RL2,
G2E3, CROCC, MICAL1, UCHL5, CCDC112, EXOSC8, FBXO15, LRCH3, ARHGEF28, DHODH, ETNK2, NUDT17, CALCRL, PTER, MXD1, MAP3K9, THAP2, E2F1, ENOX2, TAFA3, CGN, NDUFC2, KRR1, ADAMTSL3, ANKRD44,
AFF1, MAP3K14, RHPN1, NHSL3, S100A3, TOR2A, CAPN3, TASOR2, AP4E1, PLEKHA2, ADCY4, SLC6A12, ZBTB39, RBM19, BLNK, PRKAB2, ZNF34, TBPL1, STOM, SNTB2, TRMT5, SLC22A3, TRPC3, TUBGCP4, KLHL21,
ARHGEF17, SRPK1, AFG2A, NUP42, DENND4C, C17orf113, RASL10A, IRS4, ENTPD5, C1orf53, SLC19A2, ACCS, ZNF518A, FAM161B, SLC60A2, WDR31, C4H8orf76, SH3PXD2B, HEATR6, SCARF2, ALKBH7, CD2AP, TAF6L, STX6, HEPACAM2,
MYH8, CFAP69, ERCC6, BACH1, POLK, THAP6, KIF7, SPG21, KCNN1, LOC100152428, TTC39A, PTPRE, CDC14A, DPY19L1, PELI2, DTX2, RAB11FIP5, MOB3C, EMILIN2, ZNF333, RHBDL3, PLA2G4E, MYCT1, ZNF786, FAM161A,
ABCA7, GASK1A, ZSCAN29, SGPP1, GPR3, SIGIRR, MKX, SIGLEC5, HES4, RERGL, ALKBH2, LOC100525275, COX18, MAP3K2, NOX1, ISL1, TRMT13, PLD5, ZNF569, TRAF6, TMEM243, FAM78A, FAM20A, RALGAPA2, ZNF274,
DYRK3, TLR1, CTDNEP1, KREMEN1, CLSTN2, PTGDR2, ZSWIM3, EFEMP1, PDE8B, WDCP, NKAPL, PPAT, CEP57, CFAP46, ENTREP2, FZD5, ZBTB24, HLX, DSE, SPAG16, CEP290, DOCK8, LNPEP, ALG1, SALL3,
FCGR2B, HEMK1, SH2B2, TRPM4, DTWD1, GLDC, SYDE1, LOC100738050, RIPK3, C1QL2, MARCHF4, GIN1, TMEM231, AGBL2, UNC5A, ZBTB3, VTCN1, TMEM187, LYSMD4, NIPAL4, ZNF35, CDC7, TTC4, OSBPL11, RIMBP2,
PDIA5, LOC102166225, SETD1B, RAD52, ZNF687, DND1, C1orf94, PIK3CB, AP4B1, HES1, DAPP1, NDUFB11, MYLK4, HEATR5A, C1orf115, EPHA8, SAMTOR, TRMT10C-2, NME4, SP4, PGLYRP1, WNT2, TMTC3, NUP85, LSR,
NEURL2, THSD1, TSPO, LOC100736569, AGO2, PCSK5, LOC106504195, AGO4, RBAK, GRB14, BTG3, MED26, ZFYVE26, BCKDHB, ZSCAN20, NDC1, ITPRIP, DRD2, TBC1D32, PGGT1B, OPRK1, DOK4, DHX57, MAN1A1, RIN3,
DOK2, PLCB2, CORO2A, NAA16, SLN, GRIP1, CEP126, MPLKIP, LOC100515837, COLEC11, TMEM68, ATXN7L1, LYSMD3, LAMA3, GOLGA7, SEC31B, ZNF280B, CNTROB, MRPL32, RRP1B, ZBTB37, C3H2orf42, CXADR, MOB1B, RC3H1,
PLAC8, K7GMK8_PIG, LCORL, AASDH, SRP14, TIRAP, ADRA1A, WDFY4, MPHOSPH9, CEP97, EFNB2, ITPA, KCNA4, RASGRP4, CASS4, LOC100154423, PTPN21, STK10, CFB, FLNC, ZSWIM4, CLP1, INTS13, SEMA4F, PRRG4,
LOC100524144, NPY5R, I3LAQ5_PIG, GIMAP8, TACC3, PAICS, ADRA2C, NOXA1, SPAG8, SLC19A1, PLEKHH3, NTMT2, HAO2, MDM2, NAALADL1, C2CD3, PTPRU, JPH1, ICAM1, HPX, MFNG, EXOC6, LYSMD1, PKN3, CEP162,
IGF2BP2, TNFSF15, ZSCAN31, RFTN1, EPOR, ERBB3, SRPK3, GFRA1, SLC7A3, SEC24D, FOXRED2, CEP44, ZNF526, TIAM2, TNFSF13B, TRMU, KCNB2, ANO6, RPL22L1, DRD5, DDX10, ZKSCAN1-2, LCA5, RAD1, NKX2-1,
NANOS1, CSGALNACT2, SDCCAG8, RNF32, ST7, LY96, COPZ2, A0A5G2RHI4_PIG, TDG, TFB2M, C9orf85, SLC45A3, PUS7L, TRIM67, GPR63, CRH, ZNF135, KCNJ6, GAREM1, GALR3, SFMBT1, WDR75, SRRD, FASTKD5, THBS2,
DCAF4, METTL25B, TMEM154, C4orf19, KIAA0754, FZD9, DCAF17, TEX29, TRAF3IP2, PCDHGB1, COL18A1, AIRE, RIBC1, PAK6, UBASH3B, SENP7, FSTL4, DIS3, SLC6A6, PDLIM2, ARK2C, PDGFRL, ABCD1, SOWAHB, ADORA2A,
GCC1, DCLK3, CD48, RNF227, SPATA2L, ATP2A1, BORCS6, MINAR1, CCDC74B, TSPAN12, USP45, TDRKH, OPRM1, TMEM234, KAT6B, SLC6A13, LRCH2, FAM193B, SUV39H2, PAFAH2, C9orf135, PLIN5, CAPS2, DISC1, FILIP1,
ARHGEF7, SNAPC5, SUN1, KDM5A, NID2, LOC100523624, SLC39A8, TTC39B, CHADL, NOL10, STX11, ARRDC4, INO80D, EXOSC3, SERPINA5, ZNF335, SOCS7, RHOJ, CCDC166, LHX2, MAPKBP1, KLHL29, CRACR2B, GALK2, EREG,
PROCA1, NFATC2IP, ROBO4, ARMC2, CACNA1C, ZSCAN4, USP18, HS6ST2, AS3MT, ZNF292, ARHGEF19, TRAF1, FAH, POMT2, KLHL6, B4GALT1, DCLRE1A, PRRC1, MYBPC2, PRMT9, FYCO1, RASA2, HYCC1, LMOD2, CLVS1,
C3H16orf96, KCNE3, TYSND1, LINS1, ZBTB2, NPAS1, PARP9, ANKRD13C, C9orf24, TP53I13, LOC102158088, HGH1, SLC22A6, TMEM62, TNFRSF9, ZNF2, DCAF12, GLT8D2, MKS1, TOP3B, TMEM273, ARHGAP20, BRAT1, PCSK7, ACSS1,
VSIG4, MRE11, DTHD1, FANCE, MYCL, ANKRD16, GPR158, VPS54, GNMT, COL8A1, ITFG2, PDZRN4, P2RY14, UBR2, POU6F1, DSCAM, ENDOG, PHIP, ZIC4, PDGFD, TRIM35, ECM2, GALNT15, SCNN1B, ACSM5,
GINS4, PRIM2, LRRC32, LIG1, IGFALS, PARP11, IFT56, CAPG, LRRC75A, DLX1, ZNF689, ZNF180, ZNF318, KCNN2, SCN9A, UBIAD1, CDKAL1, PLAUR, CREBBP, TMEM215, SLC25A26, YDJC, METTL24, CDK6, EPS8L2,
SLC12A7, SSH1, RUNDC3B, CRADD, CENPC, HEY2, LGALS3, SARM1, LOC100623035, ALMS1, E2F5, CYP19A1, CASQ2, OPHN1, GALNT12, EML5, TOM1L1, GDPD2, USP13, ANAPC1, GAL3ST4, USP37, ABCC8, RGS1, BTBD19,
HOOK2, IL27RA, ZBTB10, ZBTB49, HRH1, WWTR1, SDHAF3, CSMD1, BST1, PSRC1, ZDHHC17, PARP8, ZMYM4, FAM229B, FAM184B, MBNL3, SLC13A5, MLXIPL, ERC2, CLGN, NADSYN1, KCNK13, ZIC3, CHML, PRDM8,
SFMBT2, GGT5, ERICH2, RIC1, CEP76, LOC100739498, CENATAC, LAMA4, ALG2, TEP1, MAP3K20, PRDM5, PPARGC1B, A0A287AP59_PIG, SYCE2, ZNF662, ZNF438, TMEM181, PCK2, SLC29A2, WSCD2, PARP14, SEMA5B, ADAMTS19, FANCL,
NIBAN1, RSAD2, CSRNP1, INTS2, SVIL, NEDD1, HAUS5, RAB37, SH3BP1, PUSL1, CSPG4, SLC35D1, MASP1, PAXIP1, MACROD1, XPO5, ACER2, SACK1G, SLC16A9, TLR2, HYKK, P3H3, ATP6V1E2, CCR1, RBFA,
TBX2, LOC100737912, PLEKHG5, ISLR, FAXDC2, ZDHHC13, SPATS2, MSS51, ZNF691, ENPEP, F1SF13_PIG, PLA1A, GRAMD1C, METTL13, RAC2, N4BP2, STBD1, PDCD2L, KSR2, ARHGAP30, PRSS54, CFAP74, VAC14, C11orf80, FBXO40,
PHF8, SLITRK3, SCARF1, CTSH, LAMB3, NID1, RFC4, DHFR, STON2, NYAP2, BCL2L15, LAYN, ZUP1, TRIM21, RIOK2, TTI1, NOS1, IGF1, FLI1, FOXJ1, FLRT2, CLIC2, LIMD1, ERMARD, SPEF1,
I3LDA9_PIG, CCDC93, RARRES1, KIF26B, RAB3D, IFI44, ZNF641, SLC38A9, ZNF713, CCDC181, CDC25A, PRSS23, PLA2G4A, LOC100514282, ADCK1, KLHL41, ZNF133, ERCC6L2, GLIPR1, BATF3, LUM, PLAU, APOBEC3B, LATS1, LOC100520491,
ZNF514, PTAR1, KDELR3, TATDN3, BDP1, GANC, TYW5, ZZEF1, MAMLD1, SOX13, CNIH3, SAAL1, TCTN3, LHFPL1, ALG6, ANO3, CTSL, SLC35D2, F1RJS7_PIG, IL20RA, ZNF382, NCOA3, VAV1, PCDH11X, MTX3,
IRX6, ITGB4, ETV6, CD19, COL11A2, CCDC190, UBA6, PPL, SLC25A32, KPNA5, TMEM120B, FHIP2A, PP2D1, EFHC1, ATG9B, B3GALT1, CLCN5, MMACHC, TIPIN, SOX3, MSH3, ELAC1, EPG5, DNAAF2, IL17RC,
TCF7L1, CLDND2, CEP112, MDGA2, ZNF510, RAB34, SYTL1, APTX, KMT2B, DCP1A, PRSS56, NAA25, TTC21A, CHD1, MCUR1, EHD4, BAIAP2L2, ASB9, ZNF182, HTR1B, CCDC122, LOC100624136, GPATCH2L, PIBF1, DARS2,
CBR3, CYP4V2, TMEM114, EDEM1, KCNJ5, COL11A1, ZNF197, KLHL26, PRSS33, CNTNAP5, MTUS2, MAML1, A0A480RQR3_PIG, GTF2IRD1, EFNA2, SMAD2, RBM15, TNFRSF17, KIAA1549, TMEM44, CREB3L1, TIPE2, GRIN2B, AARS2, ST8SIA4,
MAP9, PDE12, ACBD4, SPIN3, NRDE2, RNF138, ABL2, GLYCTK, LY6G5C, KIAA1328, INTS6L, CASP3, ITGA5, TMCC3, FHDC1, PAPOLG, MKRN3, ZBED8L, DCLRE1C, RIPOR1, CD86, RGS11, NUP54, GRAP, CASQ1,
PLEKHM3, GPR22, ELAPOR1, FBXL12, LOXL1, CCKAR, P2RY13, ATRIP, CARD10, RESF1, REEP6, NFATC3, DUS4L, SLC35F3, JMY, MSANTD2, SCARA5, ATG16L2, ALG11, WNT8B, ITGA9, ARHGAP26, NEK8, KCNK1, LMCD1,
C1QTNF2, C15H2orf69, TCEANC2, GULP1, A0A287ALJ8_PIG, RDH12, PRKG2, BAG4, GC, TENT5A, AMER1, MATN2, CD2, DMAC2, NUP43, CLCN2, SLC18B1, TMEM143, GATA3, STRA6, LYAR, CC2D2A, ZNF114, PDE4A, TRIOBP,
TGM2, LOC110259374, RADX, CCR10, PEAK1, NOL6, CEACAM16, RCSD1, POT1, NKX2-8, SESN2, RNF144B, PLCG2, ZNF396, PPP2R3A, IL4I1, ARL4D, R3HCC1L, GRIK1, ATF1, ASTE1, CPED1, GJD2, ALS2CL, HDAC10,
MYT1L, KDM4C, FCF1, SERTAD2, NMI, TLCD3A, CALHM6, ABCG2A, TLR4, LYST, SPG11, EMILIN1, METAP1D, EPHB2, ZNF26, LOC100738479, TGS1, ARHGAP15, DISP2, RSPH9, GABARAP, RAD51AP1, ZNF558, SAXO6, GPC6,
SLC30A4, GAN, ELK3, RCOR1, COL14A1, CEP83, KCNQ5, TBC1D8, AMPD3, AGMO, KCNE4, TCTN2, DCDC2, CENPH, NEBL, UTP15, AXIN2, MIER3, HSD11B1L, SPATA6L, CLCA2, ARL5B, CCDC148, RAB40C, SAMD5,
HECTD2, LRIG2, RAD54L2, RBMS2, RBM7, FDXACB1, GHDC, ADAM33, ANKRD35, PTHLH, EFEMP2, TNNT2, ETAA1, CSAD, PROB1, CROT, LMBR1L, ZNF524, SKA3, CSF2RB, TAF1C, GLB1L, FANK1, CBX8, LOXL3,
REST, FRMD6, LRRC3B, CD300C, CENPI, PCDHGB5, ANGPT2, ZNF329, ZNF527, EMCN, C19orf54, AQR, INTS7, FAM124A, RET, BLTP3A, ARMC9, FGD5, TRUB1, FZD7, HMBS, PLA2G3, SHROOM3, GHSR, WDR36,
NR2C1, PSPH, CPPED1, TSTD2, ADAMTS10, TMEM140, SPSB4, NSUN3, ZNF488, ARHGAP31, EMID1, CCRL2, UNC13B, ANKRD6, SMARCC2, SLC4A11, MEGF6, UTP20, F1RHG2_PIG, HERC4, MTHFSD, ATXN7, GPR143, ACTL6A, CKAP4,
AAAS, CYP7B1, RUNX1T1, REV1, TP53, RNF144A, ZNF546, THOC2, POU2AF3, PALMD, ZFP1, EGFL6, IRAK1BP1, RAB27B, KRT10, TGFA, WWC2, F1RW79_PIG, GPR180, HAVCR2, PTPN2, DDX11, TRPT1, ZC3H12C, KIF19,
LDB3, EDN1, NRG1, PAK5, HYAL3, MALT1, ASB3, CACNA1D, TRIM4, FAM221B, RAB27A, ANKRD37, ARAP3, PIGS, RASGRF2, CIB4, ERAP2, VWA3A, EAF2, NOP9, SESTD1, TEX10, PRMT8, SHROOM1, STK17B,
PURG, ASCC2, SMAD3, HCST, SEMA3D, ZNF410, NLRP3, CRYBG3, NWD1, ETV2, ENTREP1, NOTCH2, ADAM28, BMX, ZNF583, HS3ST2, AHNAK, DRC2, DDX59, SUMF2, TONSL, FGG, C3H2orf81, GLDN, CD22,
GPR6, ZNF408, SGSH, BCORL1, AFG1L, AMBP, F1RMA5_PIG, INHBA, NOSTRIN, CCDC71L, LTB4R2, GABPB2, IFRD2, PI4K2B, ASPH, GTF3C4, DSCAML1, LMNB1, ANTXR2, LOC100515824, FBXL7, HIVEP1, ST3GAL1, TMOD3, C12orf66,
CDH19, TAF1A, UEVLD, MBD5, RBM48, MYO5B, ART3, CYB561D1, C12orf56, CUTC, RNLS, PML, ZNF235, LOC100738134, PALM2AKAP2, ERG, MEST, MDN1, ARHGEF1, ESRRG, ZWILCH, INPP4B, ICA1L, MPV17L2, SARS2,
ARID3A, MYO1F, ITIH2, COL23A1, SLC2A12, CATSPERG, PARP16, SCN3A, DOP1B, ZNF112, BTC, SLC30A7, ACVR2B, EPHX3, RSPH3, PLEC, A0A287AT62_PIG, BLM, METTL21A, CABLES1, NSL1, IFT88, PCDHGA6, STARD5, DCHS2,
COL6A2, F1RUF1_PIG, PCDH15, AMZ1, I3LAX9_PIG, EPB41L4A, DYNC2H1, XRN1, FZD3, YME1L1, FZD4, SLC7A2, F1RKN1_PIG, IQGAP2, KCNB1, MMP16, TBC1D16, TECTA, STK38, SMPD2, IMMP2L, GTPBP4, ZFAND4, ZNF624, TRMO,
ADAMTS20, ATP10D, WDR97, NPTX1, RCE1, APOOL, NT5DC3, MIIP, CEP164, ITPKC, ZNF628, UFSP2, ZNF554, ZNF572, BCAT2, UNKL, LOC100515643, RACGAP1, NBEAL2, NFXL1, SMC2, TMIGD1, DAB2, PEAR1, ZNF385B,
VANGL2, FASTKD3, NTN3, COL16A1, CFAP210, URB2, KBTBD7, RNGTT, LOC100738909, LNPK, TMEM168, ALX3, CLEC19A, ZSCAN12, GABRE, FBXL20, ZNF879, STK3, DRAM1, INO80, ZNF366, ZMAT1, LOC100516085, RAI14, DPYD,
DNAI1, TMEM38B, CRELD2, HDAC4, ATXN7L2, PCDH19, TTC5, NRK, IL18, TRIP4, POGLUT2, CD248, LOC100737823, TNRC6B, LOC100624329, BMAL2, C1QB, ITPR2, DACT2, SYT16, TSSK4, RBMS1, MAML2, FKBP10, CCDC171,
DPF3, CCL2, USPL1, CNNM4, AEBP1, ELK4, CFAP126, RCC1, FBXL21, SLC38A2, RASGRP3, EPHX4, GRIP2, PER2, MDFI, CDYL2, SOX11, LOC110255867, NPHP3, TNNC2, BCL11A, ZBTB8A, HHIPL2, SLC68A1, CCDC146,
CCDC34, SLC19A3, GPR52, PDZRN3, SMTNL2, CTDSPL, SBK2, ZFP14, RORB, FMO1, WNT10B, OMD, IFFO2, ESCO1, ZNF704, TEK, RPS27L, NTNG2, CCDC170, CCL25, LRIF1, REEP4, SCIMP, SLC25A15, C15orf39

Term: hypothalamus
The ventral part of the diencephalon that forms the floor and part of the lateral wall of the third ventricle. Anatomically, it includes the preoptic area, optic tract, optic chiasm, mammillary bodies, tuber cinereum, infundibulum, and neurohypophysis, but for physiological purposes the neurohypophysis is considered a distinct structure. The hypothalamus may be divided into five regions or areas (area hypothalamica rostralis, area hypothalamica dorsalis, area hypothalamica intermedia, area hypothalamica lateralis and area hypothalamica posterior) or into three longitudinal zones (periventricular zone, medial zone, and lateral zone). The hypothalamic nuclei constitute that part of the corticodiencephalic mechanism that activates, controls and integrates the peripheral autonomic mechanisms, endocrine activity, and many somatic functions, e.g., a general regulation of water balance, body temperature, sleep, and food intake, and the development of secondary sex characteristics. The hypothalamus secretes vasopressin and oxytocin, which are stored in the pituitary, as well as many releasing factors (hypophysiotropic hormones), by means of which it exerts control over functions of the adenohypophysis.
Identifier: BTO:0000614
Parent terms: is a endocrine gland; part of diencephalon; part of limbic system
